plasma cell, bonemarrow pelvis
Homo sapiens, Human Reference Atlas ASCT+B tables

Located in: Bone marrow
Organ: bonemarrow pelvis
References: DOI: 10.1073/pnas.172384399

Gene markers (8):
- IGKC (immunoglobulin kappa constant)
- SEC11C (SEC11 homolog C, signal peptidase complex subunit)
- IGHA1 (immunoglobulin heavy constant alpha 1)
- SDC1 (syndecan 1)
- MZB1 (marginal zone B and B1 cell specific protein)
- DERL3 (derlin 3)
- IGHG1 (immunoglobulin heavy constant gamma 1 (G1m marker))
- TNFRSF17 (TNF receptor superfamily member 17)

Protein markers (7):
- CD38hi
- CD24-
- IgD-
- CD27hi
- CD19-
- CD138+
- CD21-
